Damseh-Danson neurodevelopmental disorder
Homo sapiens, Rat Genome Database disease ontology annotations

An autosomal recessive intellectual developmental disability that is characterized by global developmental delay apparent from infancy and that has material basis in homozygous or compound heterozygous mutation in the SNX27 gene on chromosome 1q21.

Identifier: DOID:0051092
Synonyms: NEURODEVELOPMENTAL DISORDER WITH SEIZURES, ABSENT LANGUAGE, AND BEHAVIORAL ABNORMALITIES
Parent terms: is a autosomal recessive intellectual developmental disorder
Evidence codes: IAGP association of genotype and phenotype

Genes annotated directly (1):
- SNX27 (sorting nexin 27): IAGP from ClinVar; IAGP from OMIM; IAGP from ClinVar PMID:31721175
